# cytoskeleton

Organism: Xenopus tropicalis
Source: Gene Ontology annotations
Aspect: cellular component
Further genes annotated only to more specific terms: 817
Evidence codes: IBA biological aspect of ancestor; IEA electronic annotation; ISS sequence or structural similarity

A cellular structure that forms the internal framework of eukaryotic and prokaryotic cells. The cytoskeleton includes intermediate filaments, microfilaments, microtubules, the microtrabecular lattice, and other structures characterized by a polymeric filamentous nature and long-range order within the cell. The various elements of the cytoskeleton not only serve in the maintenance of cellular shape but also have roles in other cellular functions, including cellular movement, cell division, endocytosis, and movement of organelles.

Genes annotated directly (3):
- actg1 (actin gamma 1): located in, ISS; IEA
- actb (actin, beta): located in, ISS; IEA
- shroom2 (shroom family member 2): located in, ISS; IEA

Genes annotated directly: located in, IEA (429):
abi1, abi2, abl1, abl2, abra, abraxas2, acta1, acta2, acta4, actc1, actr10, actr1a, actr2, actr3, actr6, actrt2, aif1l, ambra1, amph, ank1, ank2, ank3, apbb1ip, apc2, appbp2,
arhgap21, arhgap23, arhgap24, arhgap26, arhgap39, arl6ip5, arpc1a, arpc1b, arpc2, arpc3, arpc4, arpc5, arpc5l, atat1, aurka, aurkb, avil, baiap2, baiap2l1, bbs2, bbs4, bcas3, bfsp1, bin3, brk1,
calcoco2, camsap1, camsap2, camsap3, capza1, capzb, catip, ccdc181, ccdc197, ccdc38, cdc42se1, cdc42se2, cdc42se2l, cenpe, cep170b, cfap100, cfap144, cfap73, cfl1, cfl2, cilk1, ckap2, ckap2l, clasp1, clip1,
clip2, clns1a, coro2b, cotl1, ctnna1, ctnna2, cttn, dag1, dbn1, dbnl, dclk2, dctn2, dctn5, dgkq, dmd.3, dnah14, dnajc7, dnhd1, dnmbp, drc4, drc5, dst, dync1i2, dync1li1, dync1li2,
dync2h1, dynll1, dynll2, dynlrb1, dynlrb2, dynlt1, dynlt3, eml1, eml2, eml4, eml5, eml6, enah, enkd1, enkur, eppk1, erc1, ermn, evl, evpl, fam161b, fer, fes, fgd1, fgd3,
fgd4, fgd5, fgd6, fkbp4, fkbp8, flna, flnb, flnc, fnbp1, fnbp1l, frmd4a, frmd4b, frmpd2, fscn1, fscn2, fuz, gabarapl1, gapdh, gas2, gas2l1, gas2l3, gper1, gphn, gsn, gtse1,
hook1, hook2, hook3, ift43, inpp5d, inppl1a, inppl1b, jmy, katnal1, katnal2, katnb1, katnbl1, kcnab2, kif13a, kif13b, kif16b, kif17, kif18a, kif18b, kif19, kif19l, kif1a, kif1b, kif1c, kif21a,
kif21b, kif22, kif23, kif26a, kif26b, kif27, kif2c, kif3a, kif3b, kif3c, kif4a, kif5a, kif5b, kif5c, kif6, kif7, kifbp, kifc1, kifc3, kitlg, klc1, klc4, klhl2, klhl4, klhl5,
krit1, lasp1, limk1, lmod1, LOC100125044, LOC100485322, LOC100485551, LOC100485974, LOC100487727, LOC100488188, LOC100488540, LOC100490298, LOC100490836, LOC100494653, LOC100495047, LOC100496020, LOC100497007, LOC100497128, LOC100497157, LOC108648901, LOC116407616, LOC116407755, LOC116407776, LOC116407828, LOC116407984,
macf1, mak, map1lc3a, map1lc3b, map2, map4, map6, map7, map7d1, map7d2, map7d3, mapre1, mapre2, mapre3, mapt, marcks, marcksl1, mark1, mark2, MGC75582, mical3, micall1, micall2, mid1, mid2,
mprip, msrb1, mycbp2, myh9, myo10, myo10.2, myo15a, myo15b, myo3a, myo3b, myo7a, myo7b, nav1, nde1, ndel1, nefh, nefl, nefm, nos3, nostrin, nphp4, nphp4.2, nr1i3, osbpl10, pacsin2,
pafah1b1, palld, pard3, parva, parvb, parvg, pde4dip, pdlim2, pdlim4, pdlim7, pfn1, pfn2, pick1, pik3r4, pkn2, plec, plekhh2, poc1a, ppl, ppp1r12c, ppp1r9a, ppp1r9al, ppp1r9b, ppp2r2b, prkce,
pstpip1, ptpn13, ptpn14, ptpn21, ptpn3, ptpn4, pxn, raph1, rapsn, rassf1, rassf3, rflna, rflnb, ripor2, rmdn1, rnd1, rpgrip1, rpgrip1l, rtn2, sack1h, scin, septin12, septin2, septin7, septin8,
septin9, sgca, sgcb, sgcd, sgce, sgcg, sgcz, shroom1, shroom3, shroom4, shtn1, slain1, snta1, sntb1, sntb2, sntg1, sntg2, spast, specc1l, spef1, spire1, spire2, sptan1, sptb, sptbn1,
sptbn2, sptbn4, sptbn5, ssh1, ssh2, ssh3, stk36, stmn1, svbp, svil, syne1, syne2, synpo2l, tacc1, tacc2, tacc3, tbca, tbce, tenm1, tgfb1i1, tlk2, tln1, tln2, tmod1, tmod4,
tmsb10, tmsb15a, tmsb4x, tpm1, tpm2, tpm4, tppp3, tradd, traf4, trib2, trim36, trim54, trim67, trim9, triobp, tuba1a, tuba1al, tuba1b, tuba1c, tuba1cl, tuba1cl.2, tuba1l, tuba4a, tuba5, tuba8,
tubal3, tubal3.2, tubb, tubb1, tubb2b, tubb3, tubb4a, tubb4b, tubb6, tubz1, twf1, twf2, uaca, ubxn11, ush1c, utrn, vasp, vil1, vill, was, wasf1, wasf2, wasf3, wasl, wasll,
wdr1, XB5900382, XB5950141, zyx

Genes annotated directly: located in, IEA | is active in, IBA (17):
vcl add2 epb41l3 epb41 add1 klhl41 tmod2 epb41l1 tmod3 epb41l2 epb41l4a lmod3 add3 cdc42ep2 lmod2 itgb1bp1 rock2

Genes annotated directly: is active in, IBA (66):
- arhgef2 (Rho/Rac guanine nucleotide exchange factor 2)
- bfsp2 (beaded filament structural protein 2)
- ccdc146 (coiled-coil domain containing 146)
- cdc42bpa (CDC42 binding protein kinase alpha)
- cdc42bpb (CDC42 binding protein kinase beta)
- cdc42ep1 (CDC42 effector protein 1)
- cdc42ep3 (CDC42 effector protein 3)
- cdc42ep4 (CDC42 effector protein 4)
- cdc42ep5 (CDC42 effector protein 5)
- cfap58 (cilia and flagella associated protein 58)
- cimap1a (ciliary microtubule associated protein 1A)
- cimap1c (ciliary microtubule associated protein 1C)
- dmpk (DM1 protein kinase)
- dyrk2 (dual specificity tyrosine phosphorylation regulated kinase 2)
- dyrk3 (dual specificity tyrosine-(Y)-phosphorylation regulated kinase 3)
- epb41l4b (erythrocyte membrane protein band 4.1 like 4B)
- epb41l5 (erythrocyte membrane protein band 4.1 like 5)
- fhod1 (formin homology 2 domain containing 1)
- fhod3 (formin-like 3)
- frmd3 (FERM domain containing 3)
- frmd5 (FERM domain containing 5)
- kank1 (KN motif and ankyrin repeat domains 1)
- kank3 (KN motif and ankyrin repeat domains 3)
- kank4 (KN motif and ankyrin repeat domains 4)
- krt12 (keratin 12, gene 1)
- krt12.2 (keratin 12, gene 2)
- krt12.3 (keratin 12, gene 3)
- krt12.4 (Keratin 12, gene 4)
- krt12.5 (keratin 12, gene 5)
- krt15 (keratin 15, gene 1)
- krt15.2 (keratin 15, type I gene 2)
- krt17 (keratin 17)
- krt18.2 (keratin 18, gene 2)
- krt20 (keratin 20)
- krt23 (keratin 23)
- krt24 (keratin 24)
- krt34 (keratin 34)
- krt50 (keratin 50)
- krt53 (keratin 53)
- krt54 (keratin 54)
- krt55 (keratin 55)
- krt56 (keratin 56)
- krt57 (keratin 57)
- krt70 (keratin 70)
- krt9 (keratin 9, gene 1)
- krt9.2 (keratin 9, gene 2)
- LOC100497498
- LOC101731882 (stabilizer of axonemal microtubules 1)
- LOC105945215 (keratin, type I cytoskeletal 15)
- LOC116407951 (keratin-3, type I cytoskeletal 51 kDa-like)
- LOC116408406 (rho-related BTB domain-containing protein 2-like)
- LOC733735
- ouro2 (ouroboros 2)
- plekhn1 (pleckstrin homology domain containing N1)
- prepl (prolyl endopeptidase-like)
- rac2 (Rac family small GTPase 2)
- rac3 (Rac family small GTPase 3)
- rhobtb1 (Rho related BTB domain containing 1)
- rhobtb2 (Rho related BTB domain containing 2)
- rhog (ras homolog family member G)
- rhog2 (RHOG family member 2)
- rock1 (Rho-associated, coiled-coil containing protein kinase 1)
- saxo2 (stabilizer of axonemal microtubules 2)
- snx25 (sorting nexin 25)
- spry2 (sprouty RTK signaling antagonist 2)
- XB5822256 (provisional ortholog of CDC42 effector protein 2)

Identifier: GO:0005856
Parent terms: is a intracellular membraneless organelle
Child terms with annotated genes: axoneme (123); septin ring (12); spectrin-associated cytoskeleton (1); actin cytoskeleton (322); microtubule cytoskeleton (675); cortical cytoskeleton (41); septin cytoskeleton (12); ciliary rootlet (2); intermediate filament cytoskeleton (69); microtubule bundle (1); polymeric cytoskeletal fiber (271); presynaptic cytoskeleton (2); postsynaptic cytoskeleton (3); spindle matrix (1)
